preterm premature rupture of the membranes
Xenopus tropicalis, Alliance of Genome Resources disease annotations

A female reproductive system disease characterized by rupture of chorioamniotic membranes before 37 weeks of gestation.

Identifier: DOID:0111144
Synonyms: PPROM; preterm premature rupture of fetal membranes; preterm PROM (pregnancy)
Parent terms: is a female reproductive system disease; is a Fetal Membranes, Premature Rupture
Evidence codes: IEA electronic annotation

Associated genes (2):
- f3 (coagulation factor III (thromboplastin, tissue factor)): marker via orthology, IEA based on F3 (Hsa)
- serpinh1 (serpin peptidase inhibitor, clade H (heat shock protein 47), member 1, (collagen binding protein 1)): implicated via orthology, IEA based on SERPINH1 (Hsa)
